Organism: Homo sapiens
Source: Enrichr library DisGeNET
Set type: genes associated with a disease
Resource: https://www.disgenet.org

Genes (19):
- IGLL5 (immunoglobulin lambda like polypeptide 5)
- IRF4 (interferon regulatory factor 4)
- BMS1P20 (BMS1 pseudogene 20)
- CDKN2A (cyclin dependent kinase inhibitor 2A)
- ACSBG1 (acyl-CoA synthetase bubblegum family member 1)
- MYD88 (MYD88 innate immune signal transduction adaptor)
- MIR214 (microRNA 214)
- IGKV1-5 (immunoglobulin kappa variable 1-5)
- BCL6 (BCL6 transcription repressor)
- IL3RA (interleukin 3 receptor subunit alpha)
- CCND1 (cyclin D1)
- IGKV2-29 (immunoglobulin kappa variable 2-29)
- TNFRSF8 (TNF receptor superfamily member 8)
- RAPH1 (Ras association (RalGDS/AF-6) and pleckstrin homology domains 1)
- IGLV@ (immunoglobulin lambda variable cluster)
- MME (membrane metalloendopeptidase)
- BCL2 (BCL2 apoptosis regulator)
- IGKV@ (immunoglobulin kappa variable cluster)
- MUM1

Gene list: Primary Cutaneous Diffuse Large B-Cell Lymphoma, Leg Type
